Organism: Mus musculus
Source: DoRothEA
Confidence scale: A (highest, curated) to E (lowest, predicted from motifs or co-expression)

Confidence A, negative mode of regulation (2):
Lrp1, Irs2

Confidence A, positive mode of regulation (20):
Acaca, Acacb, Acly, Fasn, Fdft1, Fdps, Hk2, Hmgcr, Hmgcs1, Hmox1, Insig1, Ldlr, Npc1, Nr0b2, Pcyt2, Pik3r3, Scd2, Scd4, Slc2a4, Sqle

Transcription factor: Srebf1 (sterol regulatory element binding transcription factor 1)
